# Neuronal intranuclear inclusion disease

Organism: Homo sapiens
Source: Enrichr library Rare Diseases AutoRIF Gene Lists
Set type: genes associated with a disease
Resource: https://amp.pharm.mssm.edu/geneshot/

Genes (25):
TUB, SQSTM1, HDAC4, SNCA, ERG, APBA1, PML, ATXN3, CA1, ATXN1, EPM2A, NSF, SUMO1, OPTN, MKI67, RANGAP1, PSME2, PRKN, CBLIF, FUS, TRPM2, MYO6, MAL, MAPT, CD68
